HELT (helt bHLH transcription factor)
Homo sapiens, ChEA3 tissue library, hematopoietic

Content: genes co-expressed with the factor in samples of this tissue

Co-expressed genes (300):
BP-2168N6.1, F10, PRYP4, OR7D1P, RP11-735A19.3, TPM3P3, RP11-162O12.1, TPD52L3, RP11-570J4.2, OR11G1P, RP11-480G7.3, RP3-425C14.7, OR5W1P, DCLK1, RP3-358H7.1, CTC-461H2.2, MAGEA11, VN1R7P, OR4A42P, CHCHD2P7, RP11-626I20.2, LONRF2P1, TOMM22P4, RP11-290L1.7, OR5D17P,
RP11-29O6.2, OR4A5, RP11-131J4.12, RP11-77K12.7, CICP20, RP11-322D14.1, OR4A10P, SSX9P, PRYP3, SSX2, SKOR2, RP11-359I18.1, SSX6P, RP11-709P2.1, OR4A41P, UBTFL1, EPS15P1, CDK5RAP3, CICP27, CBX1P5, RP11-380D15.2, OFD1P11Y, HTR3D, ENPP7P12, OR4A1P,
CTD-2014B16.1, CTB-78O21.1, GPAT3, BBOX1, SMLR1, KLHL40, OR8K5, RP11-343B22.2, RPSAP50, RP11-144G6.13, RP11-414H17.2, RP11-548K12.12, APOOP2, TOPAZ1, RPSAP7, TENT4A, RP5-854E16.2, ERHP2, CYP51A1P1, FAT1P1, ZNF692, CTD-2033D24.2, AGGF1P4, COX5AP2, OR4A40P,
SLC30A3, AL031601.5, CTDSP1, RP11-312A15.3, POLD4, KCNB2, SSX2B, SEPTIN10P1, OR4A45P, RP11-646I19.1, RP11-1319K7.1, RP11-195E2.2, FAM20A, SPINK9, PIGFP1, ZNF736P2Y, UBR1, AC015922.5, KRT18P66, FBXW7, RP11-566K19.12, BTBD10P1, PDCD5P2, AIMP1P1, SHBG,
TUBAP1, RP4-809F18.1, AC007559.1, RP11-531F16.3, CRIPTOP6, ABHD12B, FBLN5, RP11-114G11.3, CCL26, LHCGR, AC108925.1, GS1-44D20.1, TNIP3, ISLR2, PRELID1P4, NRG4, LBX2, MLX, ISM2, RP11-700P18.1, SLC28A1, RP11-409K15.1, HAPLN2, GFRA3, PAH,
UBBP5, KDM4A, IL1B, RNF187, TRIM16, PFKFB3, GALNT2, RP11-529F4.1, CALCR, ATP8B3, NOS2P3, RP11-241F15.9, NPTX1, MTND2P9, DNAJA1P4, SEPTIN14P19, GGT5, RP11-216M21.4, SEMA3E, MTA3, RASEF, IFFO1, ACTL6B, HNRNPA1P32, ERBB3,
SPA17, DMAC2, AGR3, C4BPB, LRRC37A4P, RP11-927P21.5, B3GALNT2, RP11-157L10.1, LHX2, GAPDHP51, CEP192, AC006026.1, C20orf204, PSG3, KCNK2, ARL6IP1P1, PABPC1L2B, ATP8A2P1, NELL1, RP11-506B6.7, RELB, SLC26A11, RP11-676F20.2, RP11-115A15.2, C1orf87,
JCHAINP1, RPL19P11, DDX46, NEK5, ME2P1, RPL23AP41, AP2A1, RP11-1275J23.3, RPL21P23, CASP10, SUCLG2P4, TXNDC12, HERC1, RAB36, PSG4, TBCAP2, RGPD3, GRM5, RP5-1121H13.1, ASRGL1, PLCB2, FAM9A, ELAPOR1, ATP9B, GNG7,
TOB2, TBC1D2, PMS1, RP11-339B9.1, ADGRE5, KDELR1, TCP11X1, AP000343.1, FPR1, ITIH2, PPP1R36, STMND1, RP4-576H24.2, SCLT1, PGM5P2, TVP23A, NPTN, PDE6C, BLOC1S1, ABCB11, DMRT1, SACK1G, CASP14, GPR137B, DNAH7,
NR4A1, KIFC3, CPN1, RP11-144L1.8, ZNF37BP, NPM1P11, HNRNPA1P44, C2orf81, ST7, RP11-177B4.1, LRRC8E, SLC51A, AC025750.7, TASOR2, GALNT15, AC004813.1, AC008280.1, SLC34A2, ZNF43, BCAS3, CAPN5, HSPE1P16, RP11-648O15.1, AC007881.4, RP11-548K12.2,
SPATA31D5P, ZNRF2P1, PCSK4, ZNF486, ARPC1A, DDX10P1, LSAMP, NUPR1, VMAC, PTPRC, DDX4, EPHX3, SRP54-AS1, ORC2, HSD17B1, RASL10B, RP11-522B15.1, ATP5F1BP1, RP1L1, CLXN, GFOD2, PUM1, SLC25A34, TMPRSS2, BCLAF1P1,
RPL36AP33, RP11-44D5.1, CPN2, CEACAMP10, SMG8, CABYR, ROS1, RPL3L, TUBBP5, AGFG1, RANBP3, HAP1, ELP2, ONECUT3, ASPA, MAST1, RPL5P13, AC109829.2, IL1RAP, AL354828.1, NPIPB4, RASSF4, CNTN2, RASGEF1C, NLRP11
